positive regulation of hormone secretion
Homo sapiens, miEAA, miRPathDB GO Biological process mature

microRNAs (6):
- hsa-miR-146a-5p
- hsa-miR-199a-5p
- hsa-miR-145-5p
- hsa-miR-133b
- hsa-miR-574-3p
- hsa-miR-200a-3p
